Organism: Danio rerio
Source: Alliance of Genome Resources disease annotations
Evidence codes: IEA electronic annotation

Associated genes (1):
- nit1 (nitrilase 1): implicated via orthology, IEA based on NIT1 (Hsa)

Disease: brain small vessel disease 4
A brain small vessel disease characterized by schemic and/or hemorrhagic events in the brain that result in neurologic symptoms and deficits, progressive movement disorders, gait abnormalities, dysarthria, and cognitive decline that has material basis in homozygous or compound heterozygous mutation in the NIT1 gene on chromosome 1q23.
Identifier: DOID:0061234
Synonyms: BSVD4
Parent terms: is a autosomal recessive disease; is a brain small vessel disease
